Organism: Homo sapiens
Source: Probes & Drugs

Targets (4):
- MAPKAPK2 (MAPK activated protein kinase 2): biochemical pActivity 4.2
- SRC (SRC proto-oncogene, non-receptor tyrosine kinase): biochemical pActivity 4.28
- MAP3K8 (mitogen-activated protein kinase kinase kinase 8): biochemical pActivity 8.8
- EGFR (epidermal growth factor receptor): biochemical pActivity 5.7

Compound: Cot inhibitor-2
